# PCNX

Organism: Homo sapiens
Source: miEAA, NPInter precursor

microRNAs (2):
hsa-mir-148b, hsa-mir-210
